GO term: Nkx-2.5 complex
Species: Homo sapiens
Database: Gene Ontology annotations
Description: A transcription factor complex formed by two or more subunits of Nkx-2.5. Nkx-2.5 is an evolutionary conserved transcription factor important for the specification and differentiation of cardiomyocytes during heart development. It is also required for spleen development. It binds DNA either as a monomer, or a homodimer, or a heterodimer complex to activate or inhibit expression of genes.
Identifier: GO:1990664
Parent terms: is a RNA polymerase II transcription regulator complex
Aspect: cellular component
Evidence codes: IPI physical interaction

Genes annotated directly (1):
- NKX2-5 (NK2 homeobox 5): part of, IPI PMID:22849347
